Organism: Danio rerio
Source: Alliance of Genome Resources curated wild-type expression
Aspect: zebrafish anatomy

Genes expressed here (2):
- tfap2a (transcription factor AP-2 alpha): (Segmentation:26+ somites, RNA in situ); (Pharyngula:Prim-5, RNA in situ); 1 more
- atic (5-aminoimidazole-4-carboxamide ribonucleotide formyltransferase/IMP cyclohydrolase): (Segmentation:26+ somites, RNA in situ); (Segmentation:20-25 somites, RNA in situ); 1 more

Structure: neural crest diencephalon
Cranial neural crest that is part of the diencephalon.
Identifier: ZFA:0000811
Synonyms: diencephalic neural crest
Parent terms: is a cranial neural crest
